Organism: Xenopus tropicalis
Source: Alliance of Genome Resources disease annotations
Evidence codes: IEA electronic annotation

Associated genes (1):
- mhc2-daa (major histocompatibility complex, class II, DA alpha): implicated via orthology, IEA based on HLA-DQA1 (Hsa); IEA based on HLA-DPA1 (Hsa)

Disease: onchocerciasis
A filariasis that involves parasitic infection caused by the nematode Onchocerca volvulus, which is transmitted to humans through the bite of a blackfly of the genus Simulium. The worms spread throughout the body and, when they die, cause intense itching and a strong immune system response that can destroy nearby tissue. The symptoms include pruritus, dermatitis, blindness, onchocercomata (subcutaneous nodules), and lymphadenopathy.
Identifier: DOID:11678
Synonyms: infection by Onchocerca volvulus; Onchocerca volvulus infection; Onchocerciases; volvulosis
Parent terms: is a filariasis; is a Parasitic Skin Diseases
